Phenotype: parietal bone
Species: Danio rerio
Database: ZFIN single-gene phenotypes, by affected structure or process
Description: Paired dermal bone that covers the hind part of the cranium, overlapping the dorsal edge of the sphenotic, pterotic, epiotic and the anterior edge of the supraoccipital. The parietal are overlapped anteriorly by the frontal.
Identifier: ZFA:0000486
Synonyms: post parietal
Parent terms: is a dermal bone; part of otic region; part of dermatocranium; part of neurocranium; part of cranial vault
Aspect: zebrafish anatomy

Genes whose perturbation gives this phenotype (4):
- fgf20a (fibroblast growth factor 20a): (malformed) fgf20a<zp3/zp3> (AB) ZDB-PUB-140102-8
- fgfr3 (fibroblast growth factor receptor 3): (ossification delayed) fgfr3<zf3388/zf3388> (AB) ZDB-PUB-200710-20
- sp7 (Sp7 transcription factor): (osteoblast morphology) sp7<hu2790/hu2790> ZDB-PUB-160320-10; (apatite decreased amount) sp7<hu2790/hu2790> ZDB-PUB-160320-10
- unm_t31259: (shape) unm_t31259<t31259> (TU) ZDB-PUB-060606-1
